Smarcb1 (SWI/SNF related BAF chromatin remodeling complex subunit B1)
Mus musculus, TransmiR v3, ChIP-seq

Level 1: binding at a predicted promoter (54):
- mmu-mir-101c
- mmu-mir-103-1
- mmu-mir-12191
- mmu-mir-12196
- mmu-mir-12201
- mmu-mir-135a-1
- mmu-mir-1892
- mmu-mir-1927
- mmu-mir-1941
- mmu-mir-1942
- mmu-mir-21c
- mmu-mir-2861
- mmu-mir-290b
- mmu-mir-292b
- mmu-mir-3084-1
- mmu-mir-3084-2
- mmu-mir-3473b
- mmu-mir-3960
- mmu-mir-3971
- mmu-mir-484
- mmu-mir-5106
- mmu-mir-5623
- mmu-mir-6347
- mmu-mir-6386
- mmu-mir-6397
- mmu-mir-6546
- mmu-mir-6914
- mmu-mir-6915
- mmu-mir-6928
- mmu-mir-6957
- mmu-mir-6963
- mmu-mir-6999
- mmu-mir-7001
- mmu-mir-7011
- mmu-mir-7030
- mmu-mir-7042
- mmu-mir-7047
- mmu-mir-7059
- mmu-mir-706
- mmu-mir-7060
- mmu-mir-7081
- mmu-mir-7087
- mmu-mir-7094-1
- mmu-mir-7212
- mmu-mir-7216
- mmu-mir-7226
- mmu-mir-7233
- mmu-mir-7671
- mmu-mir-7677
- mmu-mir-7b
- mmu-mir-8090
- mmu-mir-8097
- mmu-mir-874
- mmu-mir-9-3

Level 2: binding at a promoter supported by high-throughput data (16):
- mmu-mir-146a
- mmu-mir-21a
- mmu-mir-223
- mmu-mir-29a
- mmu-mir-29b-1
- mmu-mir-33
- mmu-mir-5114
- mmu-mir-6903
- mmu-mir-6921
- mmu-mir-6922
- mmu-mir-6949
- mmu-mir-6967-2
- mmu-mir-6978
- mmu-mir-6983
- mmu-mir-7057
- mmu-mir-7676-2
